# mRNA cleavage factor complex

Organism: Homo sapiens
Source: miEAA, miRPathDB GO Cellular component mature

microRNAs (1):
- hsa-miR-92a-1-5p
